# Metastatic Gastric Carcinoma

Organism: Homo sapiens
Source: DisGeNET, all sources
Class: Neoplastic Process

Score below 0.1, mostly text-mined (12):
- ERBB2 (erb-b2 receptor tyrosine kinase 2)
- CDKN2A (cyclin dependent kinase inhibitor 2A)
- CCR6 (C-C motif chemokine receptor 6)
- TIMM8A (translocase of inner mitochondrial membrane 8A)
- EGFR (epidermal growth factor receptor)
- MMP13 (matrix metallopeptidase 13)
- MLRL (Myeloid leukemia-related gene (myeloid tumor suppressor))
- TNFSF10 (TNF superfamily member 10)
- TNFRSF10D (TNF receptor superfamily member 10d)
- HPSE (heparanase)
- GOLM1 (golgi membrane protein 1)
- H3P10 (H3 histone pseudogene 10)

UMLS: C4727169
